Gene list: AR
Species: Mus musculus
Database: Enrichr library JASPAR PWM Mouse 2025
Set type: genes with a predicted binding motif of a transcription factor near the promoter
Resource: https://jaspar.elixir.no/

Genes (2500):
Large2 Bscl2 Or10a2 Drc11 Ndfip1 Leng8 Rrad Ehbp1 Ppfia3 Krt36 Rab27b OR4X2 Krr1 Med12l Abcf1 Ldhal6b Mkln1 Rhoj Map3k6 Slc22a1 Oxld1 Cgrrf1 Zcchc7 Ankzf1 Prrg2
Mfsd6l Ccl27a Lca5 Tram1 Mroh9 Ackr4 Smc5 Tmem259 Camk2n2 Thnsl1 Kcng1 Bag2 Limch1 Commd6 TRIM6-TRIM34 Rad21l Anp32b Prpsap1 Clasp2 OR5H15 Otog Bhlhe22 Bcl2l2 Il5ra Baat
Zfhx4 Vsig8 Ccdc190 Ubb Syne4 Stard10 Tppp3 Gnpda1 Gpr65 Ifi44 Cxcl3 Rnase13 Nhsl1 Fam91a1 Il1f10 Pla2g4d PRAMEF7 Clec4a2 Ahnak2 Prps1l1 Nanos2 Glra1 Washc4 Atp6v1a Tent5d
Ppp1r37 Cwc22 Hycc2 Ascl4 Axin2 Mybbp1a Msmb Gmpr Nanos3 Ptgr3 Or8b3 Or5an1 Insl6 Tpcn2 Or13j1 Or13a1 Mrps35 Imp4 Acsbg1 Kcns2 Itgb1bp2 Myrfl Zfp62 Cdkn2b Noa1
LILRB5 Entpd1 Il17c Fancd2os Tnfsf10 Fbxl6 Tti2 Slc6a19 Cd244a Pank4 Esco2 Pcare Hpx Cops2 Slc35a4 Hrnr Mageb6-ps App Limk2 Slc13a2 Adamts14 En1 Rrn3 Dmgdh Bglap
Il25 Alpk2 Mnat1 Mrpl30 Lef1 Emd Pid1 Rsad2 Elovl4 Stpg3 Akap11 Trim58 Carns1 Qtrt2 Pcdhgc4 Cytl1 Pias2 Lcn8 Trex2 Mtss1 PCDH11Y Ankrd52 Cpt1b Polr3h Drc1
Ripply3 Or10g3 Cnot8 Pde2a Nfam1 Odr4 Sc5d Aldh16a1 Fbxw5 H2ac4 Gba2 Mbip Stx17 Opn3 Lyve1 Alkbh1 Wnk4 Prph2 ZNF892 Nrg3 Lrrc7 Ltc4s Uqcc1 Mmd2 Nmi
Best1 Camk2a Dctn4 Or9q2 Cyp2w1 Ldhb Rprml Ehmt1 Rpl13a Ranbp2 Cdr2 Zbtb7b Il9 Arap1 SLC60A2 Dolk Arsj Hnf1b Ift88 Fbxw8 Usp38 Myadml2 C1ra Nr2c2 Dnajc9
Col27a1 Armh2 Ube2j2 Fxyd2 Entpd8 Catsperb Or2w3 Wfikkn2 Smim10l1 Chchd2l2 Mturn Plch2 Golga7b Hspa1l Uts2b Adhfe1 Adra2b Pla2g12a Il36b Tnfrsf25 Trim15 Syn3 Bpgm Serpinc1 Mta3
Psmg4 Mab21l3 SLC22A9 Acox2 Uts2 Stard8 Shld1 Pwp2 Rab27a Cd47 Mtmr4 Adam32 Tnni3 Kctd14 Dnah17 Idnk Mef2a Hsd3b1 Tmsb10 Nob1 Penk Phf20 Fscn2 Dpep1 Acrv1
Gapdh Srp68 Fam133b LOC112694756 Erich6 Tnfrsf9 Zfp768 Tpd52l2 Niban1 Spmip9 Tex13b Ufm1 Ces1g Ankrd33b Ehd2 F7 FAM209B DEFB107A Fbxo15 Sigirr Dennd4c Psph Lcn12 Ccdc170 Rnase10
Tecrl Fcamr Mtg1 Fmr1 Nup54 Fgfbp1 Kcnt1 Kcna1 Zdhhc4 Pla2r1 Smyd2 Cnot12 Srms Dsc3 Mov10l1 Ang Cdc5l Rnasel Nsun6 Donson Mtch2 Krt71 Col5a1 Gpr173 Ube2h
Lrrc52 Gpx4 B3gnt9 Or4d10 Trim26 Myo3a Epcip Cdk10 SGO2 Ebf1 Atp6v1b2 Dyrk4 Eif3d Smim46 Myh14 Rabl6 Azin1 Lrrfip1 Cntd1 Phldb3 OR5AC2 Tor1aip1 Tent2 Hand1 Myh1
Or51e1 KRTAP4-5 Slc34a3 Rps6kb1 Sh2d4b Tac4 Arhgap25 Ajm1 Adam7 Erfl Ptpn6 Ogfrl1 Pcdha4 Pabpc6 Mrpl41 Bpnt2 Rnf215 CYP2A7 Samhd1 Pkm Tmem120a Tmem102 Fyb1 Meaf6 Adgrl3
Sgpp1 Abcf2 Nopchap1 Ercc5 Cyp4f18 Vwa3a Cdx2 Snorc Fam117b Tex46 Yap1 Zbtb14 Kcne2 Lrtm2 Myh13 St6galnac6 Atg5 Plk4 Ppp1r9a Abcb1b Rcor2 Chit1 Pex5l Acy3 Adam33
Pafah1b3 Samd13 Rps6ka3 Atp1a4 Prrg4 Dph1 Naa16 Atp13a3 Flnc Exoc3 Clptm1l Mrgprx1 Ankrd2 Wwp2 Ift70b Mgst1 Krt33a Sgca Spc25 Commd5 OR4C46 Siae Tmem176b Or2y1 Bloc1s6
C1qtnf6 Mlycd Cryl1 Dus1l Isca1 Or51q1 Ptpmt1 Zswim1 Stx12 Hibadh Fa2h Or10ad1 ZNF44 Ovol2 Tmem97 Flvcr1 Entrep2 Npbwr1 Mast3 Jph2 Cmtm1 P3h1 Bpifa3 Lvrn Apob
SUPT20HL2 Hsd11b2 Pde6b Acad10 Pcdha12 Hrct1 Havcr1 SIAH1 Ghrhr Cd28 Rad54l Pgm2l1 Slc24a5 Bbs9 Ppp1r11 Bfsp1 Tmem44 Prl Pim3 Srrd Krtap3-3 Adgra3 Sirpb1a Dll3 Hcst
Them5 CALML5 Tll2 Lsm4 Asdurf Psmg3 Hnrnpul2 Ccdc28a Gpsm1 Vill Pcdhga5 Zfp367 Slc17a6 Pigu Fras1 Spem2 Plcxd3 Gxylt2 Trpm4 Prok1 OR4A16 Itpkb SMIM10L2B KRTAP4-12 KRTAP4-3
Fam168a Copb2 DGCR6L Fibin Tfap2d Rps6 Gjb3 Lct Rp9 Foxp1 Sectm1b Vkorc1 Gucd1 Slpi Slc49a4 Cyp4v3 Tmem126a Slamf8 Tnfrsf11a Gstz1 Cers3 Sgk3 Sytl1 Vdac2 Pgghg
Cflar Prkca Mid2 Sdcbp2 Myef2 Kdelr3 Pde8b Tpsb2 Aifm2 Sez6l2 Atp2c2 Nps Cdsn Nubp2 Myoz1 Oas1b Qprt Irx5 Slc22a13 Yif1b Trak1 MT1X Ndufs8 Myo16 Fbxw20
Eif1b Gins4 Sptb Cdk2ap1 Nucb2 FAM9B Ptgds Plekhh2 ALPP Map4k5 Dspp Psmb7 Tmprss2 Osbp2 Map3k2 Dclre1c Pif1 Dag1 Ptrh1 Lsm10 GRAPL Galnt10 Epb41l4b Pdpn Nln
Pik3r1 Nckap1l B4galnt2 Socs4 Copz1 Rpl28 Nprl3 Kif20b Syn2 Zzz3 Dpysl5 Sh2d4a Il11ra1 Nudt16l1 OR5F1 Frey1 Thoc6 Bpifb6 Atp6v0a4 Smarcal1 CES2 Timm50 Bfsp2 Hspg2 Dpf2
Plcxd1 Styxl2 Tmed4 Pdcd1 Niban3 Slc25a41 Tfe3 Ppt1 Snrpd3 Smpdl3a Sult2a1 Usp19 Slc22a5 Prr14 OR52E6 Rbfox3 Foxo4 Mindy3 Ahcy Sprr3 Tbata Csf3r Kpna4 Abhd13 Kin
Tmem225 Ifna7 Cdh6 Itgam Gskip Mycbp2 Syap1 Pofut4 Ces4a Wnt1 Wdr91 Tedc2 Klk1 Slc25a15 Tigd5 Dok5 Il17rc Mob4 Catsperh Rrm2 Sycp3 Arl5b Nfu1 Glyctk Tom1l1
Ccl8 Slc26a2 Isg20l2 Nacad Phf21b Tgfbr3l Pmpcb Cyren Pmp2 Rrp9 Gba1 Cd81 Pskh1 Dnaaf6 Ubl4a Yeats4 Mettl14 Cfap144 Chct1 Ifit1bl2 Lamp2 Gp1bb Tmem267 Gbp5 Or6b3
Kpna2 Nr1h4 Flna Agtr1a Ppp1r3a Xk Tomm20 ZNF747 Sesn3 Sgcg Ip6k1 Pigh Tctn3 Serpinb9 Tlr2 Gpn2 Trmt2a Lrit3 Dr1 Slc68a1 Vsig4 Psmd4 TAS2R14 Qrich2 Ckap2l
Acp2 Ccr8 Ppic Slk Pemt Glb1l Stk16 Ttc16 LOC107987479 Snapin Spns3 P4ha1 Pklr Ggt5 Drd2 Apba2 VN1R5 KHDC1L Rce1 Brk1 HSFY1 Btf3l4 Mplkip Oxct1 Atp13a1
Etv2 Lrrc71 Tmem178b Wdhd1 Baiap2 Aifm3 Lins1 Tpr Slc16a5 Morc4 Inpp5d Lcn2 Ino80e Fkbp2 Ift27 Hc Tmem170 Arl6 Inha Uba1 Nfkbid Ppil6 Ccin Ptpn1 Gdf2
Dync2i2 Wtap Crb1 OR5K4 Krt5 Elovl7 Figla Adora2b Jkamp Clasp1 Hcfc2 Anapc10 Mtf2 Metrnl Mia Mcrip2 Tmem221 Rhbdl1 Abo Trim55 Vstm4 Cd96 Slain1 Ywhab Grk1
Atoh8 Rnf41 Ptk6 Pcyox1 Tada2b Fam111a Rrm2b Togaram2 Selenbp1 Psmb8 Preb Sirt1 Xpo4 Actn3 Coch Lipm Ecrg4 OR14C36 Pcolce2 Khdrbs2 Trim42 Folr2 Hal Fn1 Ptx4
Tspan1 Psmd11 Gapdhs Ndufb11 MOGAT3 Fbxl15 Serpinf2 Tmem63b Or14j1 Mdh1b Mien1 Pfdn6 Vdac1 Nkx2-6 Zfp592 Gzmb Ism1 Hmgn3 KRT6C Acod1 Serpinb12 Igf2bp2 Mag Cpsf1 Ugt1a7c
Scd1 CLDN34 Klhl13 Bola3 Ino80 Amn1 Rapsn Bcorl1 Pcsk6 Pycr2 Tex11 Soat2 Gfus Nup43 Asah1 Rgma Mtmr6 Tmem268 Enpp3 Rnf7 Gnb5 Klrd1 VN1R4 Fsip1 Senp3
Or52b4 Cnn3 Mmp28 Hecw1 Foxc2 Serpinb6a Pcdhb5 Kif13a Ncoa4 Ly6g6c Tff1 ZNF561 Scn10a Evx1 Ap2a1 Gjd3 OR5T3 Rnf43 Pdzrn3 Or2c1 Rdh5 Extl2 Cacnb2 Or10x1 Atp8a2
Zfp14 Klhdc9 Mtr Hcar1 Ak8 Setd7 Wfdc1 Itga8 C1qtnf5 Surf4 OR8G5 Potefam1 Ccdc24 Gmpr2 Nrtn Tlr7 Mrpl23 Cemip Cimap1b PWWP4 Slc25a3 Scpppq1 Npff Lce1m Spats2
Pcdhga8 Pcdha8 Zfand4 Gpr15lg Agfg1 Trarg1 Pakap Or8a1 Qrfp Pgbd1 Oscar Enkur Naa50 P2ry6 Mettl23 Vps41 Irf1 Ube2q2 Eno1 Zfp12 Wnt3 Hopx Nipsnap3a Nlrx1 Magea10
Dcun1d5 Edem1 Cimip1 Hgfac Tada2a Ndufaf3 Aard Amh Sdr42e2 Enkd1 Gucy1a1 Lrrc17 Asprv1 Lhx8 DEFB4B Rasal2 Mcf2l Or5d3 Ap4m1 Mtus2 Adora2a Klk11 Ptpru ZNF724 Xkrx
Kdm6a Cxcl10 Hoxc5 Scly Catspere1 ZNF395 Or1n1 Il1rl1 PPP1R2B Catsperz Ppfia2 Cic ZNF519 Clec2d Irak1 Prkaa2 C1qtnf12 Crocc2 Clstn1 Uba7 Spag17 Mesp1 Azgp1 Kif15 Bbs4
Osgepl1 Golga1 Ctnnd2 Mydgf Wfdc12 Galnt15 Sppl2a FAM236B Tnfaip8l2 Sowahd H4C15 Slc35f6 Fabp5 Esrrb Afap1 Atat1 Gtsf1l Pla2g2e Mmp12 Acot1 Tacc1 Cyp46a1 Pnkd Phka1 Tgm3
Nap1l4 Pex16 Smim26 Ccnd1 Zbtb38 Prkn Smco2 Ccdc186 Matr3 Ankle1 Ptp4a1 Pa2g4 H6pd Uhmk1 Cd300c Or10w1 Pxmp2 Bank1 Plek2 Slc7a4 Fbxo6 Os9 Rnf40 F5 Tpgs1
Steap3 Adamts10 Bcas3 Jade1 Adpgk Ndufa3 Ablim2 Tceal7 Cep44 Tprg1l Letmd1 Sbf2 Dock1 Pnisr Cibar2 Il6ra Mad2l2 Erich5 Ltf Afg1l Itpr2 Itk Caskin2 Sephs1 Obp2b
Lrrc73 Fkbp15 Bpifb2 Gid4 SLCO1A2 Prickle2 Selenop Sorcs2 Tekt1 Ppef1 Brd4 Spz1 Or51f1 Acsl4 Ptprz1 Plp2 Trim39 Slc30a7 Nup50 Psme4 Upk3a Tlr9 Rmnd5b Larp7 Mcmdc2
Rab11fip1 Map2k3 Tigd4 Ubqln1 Zfp800 ZNF780A Grep1 Snrpc Alyref Pih1d2 Adgra1 Drc8 GTF2H2C Tmod4 Arfgap2 Gramd2b Ugt8a Cnga2 Hmga2 Padi3 Gpcpd1 A1cf Dnmt1 Ppfia4 Unc13d
Rgl3 Kcnk16 Nupr1 Spag6 Pkp1 Spmip10 Sgo1 Cd209b Folh1 Zwilch Heca Renbp Lpin2 Dlgap3 Mapk8ip1 Tatdn3 Abcd3 Or2t1 Jmjd6 Ddx47 Sft2d2 Mrpl40 Optc Fkbpl Dnajc7
Tent5b Rnase12 Krt39 Syt5 Snd1 RGPD1 Cmss1 Fads2 Ntn4 Rab3c Pdpk1 Tspan11 Kri1 Bcar1 Chchd10 Hoxa1 Lama4 Smim43 Leap2 Spcs1 Pcdhga3 CES3 Pafah1b1 Ttll12 Sprtn
Pitx1 Gatm Mcf2 Krtap5-2 Alox8 Slc5a9 Man2a1 Fbxo28 Mysm1 Slc35a3 Draxin Prr14l Saal1 Ntm Lrrc1 Armc5 SLFN12L Ankef1 Retnlb Krtap27-1 PRR23B Tubb4b Dync2h1 Or51b6 Fam13a
Trank1 Gng4 Pld5 Aadacl4 Foxr2 Anxa13 Rpgrip1l Dpep2 Stxbp1 Snrnp200 Chrng OR2AK2 Mtmr11 Slc46a3 Abhd17c Cd2bp2 Stim2 Ercc3 Gigyf1 Phkg2 Smim22 Mtmr10 Pex11a Elovl3 Slc10a1
HLA-DMB Sfxn4 Slco5a1 Lcn6 Shcbp1l Samd5 Cuta Prmt6 Scfd2 Aadacl3 Brme1 Ubqln4 Nudt5 Or8k3 Pdilt Wscd1 Ccdc86 Svs3a Adsl Pbk Or4d2 Tmem271rt Ankdd1b Fuz Soat1
Slc25a26 Gcsh Impdh1 Ube2z Nfkbil1 Dnajc13 Spag9 Phyhd1 F3 Rfxap ZNF429 Trpm5 Tlcd1 Naa80 Pde4c Fxyd3 Hamp Serpina9 Slc4a3 Prkag1 Elf2 Abca1 Otx1 Gimap8 Adcy8
Or6c3 Ugt1a1 Ccdc194 TAAR8 Pigm Slc25a4 Apbb3 Hif3a Krt79 Prdx1 Col6a3 Ccdc112 Rabac1 Stab2 Gsg1 Coq10b Dscaml1 Galnt18 Slc36a1 Heatr9 P2ry1 Cenatac L1cam Hcfc1r1 Krtap26-1
Plscr1 Atp2b3 Mcoln3 Tlr8 Htr6 Rb1 Pla2g4c Hsf5 Ube2m CYP4F12 Dcdc2b Trabd2b Sdsl Fstl3 Abcc12 CLEC4C Unc93b1 Iglon5 Sh3d19 Kif3b Zfp341 Gmcl1 Slc38a11 Commd10 Hormad1
Tex26 St3gal1 Sumo2 Ube2t Aen Ccdc14 Popdc1 Eddm13 E2f3 Boc Ccn5 Tinagl1 Pdp2 Ppdpf Epdr1 Cd300lf Gimap5 Cisd3 Entpd7 Susd4 Acap3 Pigr P2ry13 Chrm1 Gpr139
Tial1 Rnf26 Csta1 Pou2af3 Kcnk7 Kbtbd13 St6gal1 Capza2 Ca5a GTF2IRD2B Cma1 Ifitm5 Smim40 Trim5 Nfkbia Slc38a1 Or2t35 Tshz1 Lancl2 Mterf1a Spata46 Porcn Lpl Rab33b Ppp3cc
Adam9 Sstr1 Cyld Zscan10 Atp6v1f Slc25a24 Timm13 Ptpn18 Or52r1 Pcdha11 Sdr16c5 Cpa4 Rrm1 Isyna1 Dlc1 Neu4 Arf5 Clca1 Nr1h3 Cd1d1 Crat Hs6st1 Tirap Kctd11 Mymk
Slc35c1 Lrfn2 Mmab Gng2 Cdc123 OR2AP1 Drgx Lrrc46 Alpk1 Def6 Cd79b Abca2 Cfap119 Pear1 Frmpd1 Ric3 Kalrn Slc30a9 MSANTD3-TMEFF1 Sptssb Parp11 Wdr38 Cdk5 Bcl11b Sh2b2
Pde12 Cd209a Setd2 REG1B Tas2r139 Pik3c3 Filip1l Wfdc8 Eif1ax Sqor Bub1b Ccdc33 Arsa Tubg1 Nlrp5 Ppy Fbxo21 Sft2d1 Tpst1 Dcaf5 Cfap99 Slc28a1 Pcdha5 Shisa7 Alg3
Rimklb APOBEC3H Lmbr1 Edem2 Ranbp1 Zkscan7 Stard3nl Adarb1 Erbb4 Rraga Garin4 Naa20 Mfap1a Ovol1 Ldlr Dpp7 Cfap52 Mars1 Pqbp1 Dexi Prex2 Tmem140 Glt8d1 Apoh Pou2af2
Htra1 C8b Mrgprg Ly6e Gpihbp1 St8sia4 Crybb2 Fhl5 Ms4a5 Rangrf Dazap1 Dnajc30 OR2AJ1 Uqcr11 Klrc1 Epn1 Rbbp8nl Fgf4 Hnrnpk Grk6 Ets1 Flt4 Gtpbp6 Slc26a4 Lsm5
Il22 Rimbp2 Shank2 Prg2 Or4b1 Haspin Irgm1 Cadps2 Tbx15 Drosha Cfap65 Erich2 Gbe1 Zfp239 Gata3 Spop Gp6 Hid1 Mgll OR1I1 Kdm5b Ttc36 Cenpo Enox1 Abcb5
Ear3 Klhl38 Mmachc Fam162b Cnnm1 Apol7a Haus2 Card6 Wnk1 Anxa5 Lysmd4 Or10q1 Suv39h2 Mmp13 CTAG1B Per2 Tfb2m CYP3A5 Polr2b Clrn1 Hs6st2 Glyat Lck C1qc Slc12a1
Ccrl2 Slc18b1 Terb1 Fermt3 Iqcn Dand5 TCL1B Eno3 Dcakd Atf6b Ccdc9b Gap43 Hddc3 Brcc3 Tmem116 Kcnk3 Apcdd1 Smco3 Lgi3 Itm2c Traf4 Dqx1 Pigt Pih1d1 Klrb1
Zscan21 Slc4a2 Cd300ld Chrdl1 Lbp Prxl2b Diaph3 Sycp2l Ddx56 OR4C6 Zglp1 Slc2a10 Ccdc71 Foxp4 Abitram Aloxe3 INS Sec14l2 Ccdc25 Ppp4r1 Slc15a3 Lman1l Otud6a Pfkfb3 Crabp1
Lingo3 Cpm Fbxw10 Rnaseh2a Psmb10 Hspa1b Aspdh Cfap251 Gnmt Esx1 Kcnq1 Gsdmc Vasp Adam30 Stt3a Mrpl47 Pclaf Tes Nkapd1 ZNF205 Creb3l3 Rassf2 Klk14 Cxadr Nudt11
Ptprcap Kcnk13 Lrrtm2 Map1b Tal1 Ttll7 Dhx9 Nfasc Gosr1 Scin Dcxr Pdzd2 Plg Ttc21b Gprin1 Cab39 Aoc1 Dao Asb11 Gpr82 Ackr3 Gdi1 Mmp17 Basp1 Tmprss9 Ubqlnl
Uxt Manbal Mgst2 Fam120c Rtl5 Grifin Myof Pacs2 Rab3il1 Eci2 OR5T2 Lars2 Jrkl OR7E24 Sgtb B3gnt8 Ranbp6 Ccn6 Purb CCL23 Or4c15 Ybx1 Ttll2 OR14A2 Rnf138
Phykpl Tgif2 Hydin Foxb1 Ctsg Mgat4d Tex28 Crtac1 Wdr93 Ppp1r14b Igf2bp3 Gk Ltbp3 Atp4a Gaa Timm17b SERPINB1 Dnase1 Klf6 Spsb4 Spryd3 Ap2a2 Rnf10 Exosc3 Siah2
Elmo1 Plac8l1 Mx1 A4gnt Plxnb3 Gprin2 Cdh10 Stk32b Cldn11 Mpst Asb1 Cdr2l Pdzd8 Allc Decr2 Gcg Ubd Rarres1 Cars1 Cyp11a1 Zfp740 Gimap7 Stx7 Fnip2 Gal3st1
Itpripl2 Cimap1d Col11a2 Gja10 Snx22 Ermard Nme6 Bnc2 Eif5a2 Ccdc178 ZNF804B ZNF845 Fam174c Abce1 Eppin Plcg2 Wdr46 Rps6kb2 Mustn1 Zbtb42 Neurod2 Cela3a Ube2a Mycl Gimd1
Pard3 Slc16a11 Ifne Arhgap45 Pde11a Sncb Mlph Tstd1 Larp4b Ccng1 Creb3l1 Zc2hc1b Atg2b Rora Gpx1 Krt12 TAS2R10 Gabrb1 Vipr2 Scart1 AQP12B Retreg3 Gpr37l1 Asmt LY6S
Or5b3 Kazn Erbb3 Apoe Snx31 Lypd8 HLA-DMA Nras Slc25a23 Cacng3 Rsl1d1 RSPH3 Sptssa Amz1 KIR2DL4 Rnase9 Chmp4c Rbp7 Cep20 Erp29 Ccdc39 Txn2 Zfp516 Ift122 Ms4a8a
Id2 Slc30a5 Rpl36 Fam181b SPIN2B RBMY1D Kctd8 Nmu Ccdc38 Cartpt CHURC1-FNTB Prr7 FCGR2C Plekhg2 Slc30a4 Ccni Lrcol1 Fzd9 Usp30 OR7G1 Bag4 Ivd Pde6a Tulp4 Smpd2
Baz2a Arf6 Spns1 Abhd5 Cog1 Wdr77 OR7C2 Fpr2 Prss38 Pappa2 Stoml2 Pot1a Exosc10 Ipp Or52e4 Mat1a Vwa3b Cers2 Cst8 Rdh16 DEFB132 Zscan25 Brd1 Pdzd4 Tnfrsf1b
Mrps31 Ripk3 Mettl26 Zfp260 Iqgap1 Sh3gl3 Zfp532 Ice1 Stkld1 Plcb3 Fam237a Aurkc Gtpbp8 Rab37 Calcoco2 Nyx Kcnk6 Il31 Mrpl49 Parp10 Bclaf3 Iqcf5 Agxt2 Gabrd P2rx4
Scn4a Cd200r1 Sh2d3c RHOXF1 Ush2a OR7G2 Rpl27a Rpl10l Arhgef10l Slc10a6 Rasip1 Rhcg Adad1 Ptpra Gldn Limd2 Adat3 Perm1 Crybg1 Mageb5 Slc25a11 Cox7b2 Trmt10b Pitrm1 Borcs7
Mterf2 Robo3 Copz2 Emc10 Or2h1 Senp2 Lipg Tmem242 Zc3h12a ZNF25 St3gal6 Fabp2 Iqcb1 Gbx2 Rpl14 Kansl1 Plin4 Tfap2b Lrg1 Cd53 Prelid2 Cybrd1 Shisa3 Lyl1 Pabpc1l2b
Mrpl58 Spaca4 Yipf7 Tcf20 Spidr Kdelr2 Psen2 Tex50 ZNF34 Ankrd37 Mocos Asb10 Kcnj15 SERPINA3 Tmem223 Ndufb6 Chrm5 Wnt3a Cxcl12 Kdm3b Plce1 Vps4a Cd109 Wfdc11 Fam131b
Ap3s2 OR10H2 Kctd5 Ano7 Mfsd2b Aif1 OR2T7 Ptger4 OR5P2 Tmco2 Cmc4 Mlana Efnb3 Ldhd Ptgdr2 Cr2 Rrh Rnf182 Prss8 Npdc1 ZNF174 ERVFRD-1 Pusl1 Ndrg4 Ackr1
Neurl1b She Nlrp3 Nat8 Cog2 Epg5 Abhd2 Man2c1 Prr33 Ndn Asap2 ZNF248 Selenom Mri1 Ctsa Tdrd9 Pagr1a CEACAM21 Nr2c2ap Atp5pb SSX4B Lrat Pgrmc2 Bahd1 Ankmy2
SLC52A1 Cyb5r3 Calhm5 Matn1 S100z Aqp6 Orm2 H2bc4 Nrn1l Il1rapl2 Gstp1 Fdps Sox10 Otud5 Wasf1 Plppr3 Phf11 Ica1 Ttc9 Galntl6 Or4s2 Cd160 Brsk1 Or10a3 Rnf44
Ly6g6f Sult2b1 Il15 Mpz CYP4F2 Elof1 Foxn1 Mybphl Tmem101 KRTAP5-11 Spmip4 Dync2li1 Tex47 Cnot11 Slc43a3 Tcaim Prnp Lrrc43 Egfl7 Dcaf12l2 Zfyve28 Cspg4 Fyb2 Zfp319 Rps5
Gpr3 Klhl33 Ccdc117 Csrp1 Lig4 Rap1gap Kcnk12 Htr1b ZNF35 Prdm10 Hoxd9 Cripto Psmd6 Or1b1 OR2T5 Ubxn2b Atp8b3 Ypel3 Spata20 Ddx10 Mrps5 H2al3 Ddx18 Stard7 Rwdd4a
Gars1 Prrc2a Bcl2l14 Slc6a20b Pcdhgb2 Polr2c Afg3l2 Prok2 Exoc8 Prkch Slc25a37 Glrx3 Xkr5 Haao Erich1 Plk2 Tnr Panx1 Slc33a2 Or9i1 SPATA31F1 Rabgef1 Syk Fam193b Tex19.1
Defa6 Hirip3 Snx17 Dpp8 ZG16B Irx1 Nek8 Serpina1f Cops4 Or4l1 Samd10 Dapl1 Gzmk Castor2 Pcdhb14 Kti12 Ffar2 Vrk1 Vps26b Hsd17b6 Rasgrp4 Klf5 Tfdp1 Rock2 Nt5c2
Cc2d1a Rrp1b Dhx35 Txnip LRRC37A2 Dmap1 Ficd Tarbp1 Pikfyve Fbf1 Mrgpre Spic Spef2 Ttf2 Sec14l3 Tektl1 Irag1 Lrrc57 Ndst2 Siglecl1 Or1s2 Mark3 Calcb Shroom3 Sst
Tac1 Nrp1 Ifit3 Hsd3b7 Lgals1 Slirp Zdhhc22 C4a Eif2b4 Sec61g Pcsk1n Ipo11 KRTAP13-3 Fos Oxt Prdx5 Tmem45a Srp54a Ets2 Zfp691 Cdc42se1 Tubd1 Mlxipl Nup93 Hrk
Smug1 Asb7 Rab26 Akap9 Ankrd13b Gal3st3 ISOC2 Ccdc88b Nit2 Slc6a13 Dagla Vamp3 Spryd4 Cdo1 Zbtb48 Maz Clic3 Phf6 Nrxn1 Capn8 Pde5a Zbtb12 Ugt1a6a Mtdh Ephb2
Arrdc1 Coasy Pcbp2 Alkal2 Slc22a14 Hectd2 Or2a14 Nlrp4e Lonp1 DEFB129 Slc11a1 Zfp553 Eml5 TAS2R1 Ripk4 Ano1 Tfpi2 Pole Fam149a Spsb2 F12 Depp1 KIAA0930 Src Fam221a
Rapgef4 Rbm3 Tcl1 Rab34 Taf1d Lrrc55 Blvra Gpr26 ZNF383 Cacna1b Dpyd Dctn5 Klc3 Pkp2 Dusp12 Apoc4 Tmed7 Slc25a2 Dlx3 Elovl2 Dus3l Fyco1 Bin3 H2bc13 Ap5m1
Bex4 Arhgap18 Clcnka Rprm DEFB121 Patz1 Ylpm1 Rbm48 H2ax Ndufb4 Phrf1 DEFB128 Nhlrc1 Cdx1 Mprip Nphp4 Kdm4c OR7G3 Tbc1d24 Tmem233 Fn3k Atp2c1 Cacna2d4 Dnah1 Mlf1
Lefty1 Stat5a Slc46a2 Mis18bp1 Trim41 Bst2 Trim45 Atg9a Usp50 Wdr82 Unc5b Ccr7 Ermap Ca6 Acbd6 Tifab Id3 Rpl11 Spaca3 Upf3a Mapk1 Mindy4 Bsdc1 Slc5a1 Prss54
Rnft1 Icam2 Wfdc2 Slurp1 Dctn3 Birc7 Sez6 Thumpd3 Zkscan5 Garin5a Igsf1 Fem1c Trmt11 Mtfmt Cdk1 Atp5f1c Lyn Fbxo8 Nxph4 Pdpr RBAK-RBAKDN Slc38a7 Mindy2 Lcn9 Myo3b
F2rl2 Usp53 Spock1 Tsfm Mapk1ip1l Bhmt Mpnd Chia1 Mrpl10 Prr15l Matcap2 Zfp410 Pgam5 Zfp296 Tle2 Mettl25b Nr4a1 Fcrlb Spred2 Slc17a2 Kcnab3 Skor1 Slc36a3 Ankrd13d Ube4b
Msantd5 Slit3 Polr2i SPDYE21 Slc28a2 Adcyap1r1 Klf1 Ing4 Stac Myoc Ptpn9 Tm6sf1 Gstm1 ZNF77 Mrpl14 H2ab2 Usp44 Pmepa1 Cox5b Krtap11-1 Atp6v0a2 Trrap Asb9 Ankrd28 Leprot
Adam20 Alox15 Zfp786 Atp5mj Gpr34 ZNF233 Sh3gl1 Zfp784 Maff Acaca Helz2 Was Eomes Zfp775 Trmu Naprt Cabs1 Glipr1l1 Palb2 Meox1 Arfgef1 Guk1 Pdgfra Dnph1 Deup1
Mpp4 Krtap4-1 Psmb3 Akap13 Ccdc137 KIAA1143 OR7D4 Ccdc40 Cnrip1 OR5P3 DYNLT2 Ca5b Rgs9bp Tmprss7 Ppm1m Efhc2 Dync1i1 Dach1 Hexim2 Plxnd1 Irf3 Dtx4 Pax2 Cycs Sun5
Coxfa4 B3gnt4 Atp6v1g3 Hsd17b4 Cish Gatad2b Foxi2 Prss2 Fto ZNF853 KRTAP10-11 Tmem174 Tmem260 Sco2 Slc17a9 Guca2b Lsm1 Ndufb3 Pierce2 Tnk1 Mettl17 CYP4F8 Mta2 Efcab12 Tcf25
Etf1 Mga Zdbf2 Trim43b Cdc40 Dhrs7 S100a9 Serpina10 Prr30 Retreg1 Tm4sf4 Nedd8 Anxa6 Napsa Tmem139 Pom121l12 Med13 Prss56 Gpr35 Rnaseh1 Ndufa2 Clec5a Tmem238l Odad4 Gdf15
Abca6 Ust Pde10a Coa3 Nhsl3 Slc6a16 Pdxp Dnmt3b Slc6a11 Fam8a1 Zfp661 Homer2 Vwa5a Phf23 Slc3a2 Tmem9 Vgll2 Eif4e1b Cdc73 Gml Map3k4 Phf14 Senp6 Mxd1 Mbd4
Setd3 Sdc3 Nkx6-1 Parp16 Gda Ncapd3 Cd5 Rfx6 Rheb Cd101 Igf1 Krtdap ZNF444 SERPINB3 Trp53rkb Acaa1a ACSM2B Gpr152 Aif1l Lpcat4 Ift81 Mecp2 Uso1 Cdh12 Nod1
Adh7 Calr DEFB136 Dnaaf2 TAS2R13 Capsl Anp32e Gab3 Pebp1 Cacna1h Tmcc2 Gpr135 Kcnip4 Or2ag2 Fgfrl1 Or2a25 Tulp1 Dnajc8 Nsun7 S100b Dhx37 Npr1 Galr2 Wdr73
